H2L.pppp
Caenorhabditis elegans, Alliance of Genome Resources curated wild-type expression

Postembryonic seam hypodermal cells, make alae; of pedigree H2L.pppp.

Identifier: WBbt:0004771
Parent terms: is a se seam cell

Genes expressed here (1):
- lon-3 (Cuticle collagen lon-3): (Nematoda Life Stage, in situ reporter) PMID:12019225
